# positive regulation of CD4-positive, CD25-positive, alpha-beta regulatory T cell differentiation

Organism: Sus scrofa
Source: Gene Ontology annotations
Aspect: biological process
Evidence codes: IEA electronic annotation

Any process that activates or increases the frequency, rate or extent of differentiation of CD4-positive, CD25-positive, alpha-beta regulatory T cells.

Genes annotated directly (1):
- KLHL25 (kelch like family member 25): involved in, IEA

Identifier: GO:0032831
Synonyms: positive regulation of CD4-positive, CD25-positive, alpha-beta regulatory T lymphocyte differentiation; positive regulation of CD4-positive, CD25-positive, alpha-beta regulatory T-cell differentiation; positive regulation of CD4-positive, CD25-positive, alpha-beta regulatory T-lymphocyte differentiation; up regulation of CD4-positive, CD25-positive, alpha-beta regulatory T cell differentiation; up-regulation of CD4-positive, CD25-positive, alpha-beta regulatory T cell differentiation; upregulation of CD4-positive, CD25-positive, alpha-beta regulatory T cell differentiation
Parent terms: is a regulation of CD4-positive, CD25-positive, alpha-beta regulatory T cell differentiation; is a positive regulation of CD4-positive, alpha-beta T cell differentiation; is a positive regulation of regulatory T cell differentiation
Regulates: positively regulates CD4-positive, CD25-positive, alpha-beta regulatory T cell differentiation
